# homocarnosine synthase activity

Organism: Canis lupus familiaris
Source: Gene Ontology annotations
Aspect: molecular function
Evidence codes: IBA biological aspect of ancestor; IEA electronic annotation

Catalysis of the reaction: gamma-aminobutyric acid + L-histidine + ATP = H+ + homocarnosine + ADP + hydrogenphosphate.

Genes annotated directly (1):
- CARNS1 (carnosine synthase 1): enables, IBA; IEA

Identifier: GO:0102102
Parent terms: is a acid-amino acid ligase activity
